Organism: Homo sapiens
Source: Enrichr library DSigDB
Set type: genes related to a drug: targets, kinase assay hits, perturbation signatures and literature links
Resource: http://tanlab.ucdenver.edu/DSigDB/DSigDBv1.0/

Genes (59):
ABCG2, AR, ATM, BCL2, BCL2L1, BRCA1, CACNA1H, CASP3, CDT1, CFTR, CRHBP, CRHR2, CSF3, CYP19A1, DHDDS, EGFR, ELF3, ESR1, H2AX, HBB, HCRTR1, HIF1A, IDE, IDH1, IL1B,
KCNQ1, KEAP1, KLK7, KMT2A, MCL1, MDM2, MDM4, MITF, NCOA3, NFE2L2, NOD2, NR1H4, NR5A1, NR5A2, PARP2, PAX8, PDSS1, PLK1, PR@, PRMT1, PTGER2, RHO, RIPK2, SETD2, TDP1,
TLR9, TNNC1, TNNI3, TNNT2, TOP1, TP53, TSG101, USP1, VEGFA

Gene list: TOPOTECAN HYDROCHLORIDE BOSS
